Organism: Homo sapiens
Source: Rat Genome Database disease ontology annotations
Evidence codes: IAGP association of genotype and phenotype

Genes annotated directly (1):
- MRAS (muscle RAS oncogene homolog): IAGP from ClinVar; IAGP from OMIM; IAGP from ClinVar PMID:25741868; 2 more

Disease: Noonan syndrome 11
A Noonan syndrome characterized by clinical characteristics of Noonan syndrome, varying impairment of intellectual development, and cardiac hypertrophy that has material basis in heterozygous mutation in the MRAS gene on chromosome 3q22.3.
Identifier: DOID:0112169
Synonyms: MRAS-RELATED CONDITION; NS11
Parent terms: is a autosomal dominant disease; is a Noonan syndrome
